sui
Homo sapiens, Harmonizome dataset GeneRIF Biological Term Annotations

Set type: biological term
Association: gene-biological term associations from literature-supported statements describing functions of genes
Measurement: association by literature curation

Genes (7):
A2M, ESR2, COL3A1, MMP3, COL1A1, FBN1, MMP1
